Structure: ABalaaa
Species: Caenorhabditis elegans
Database: WormBase anatomy annotations
Description: embryonic cell
Identifier: WBbt:0006216
Parent terms: is a embryonic cell

Genes expressed here (6):
- egl-18 (Putative transcription factor egl-18): WBPaper00004833
- nhr-2 (Nuclear hormone receptor family member nhr-2): uncertain, WBPaper00002779
- lag-2 (Protein lag-2): WBPaper00002635
- ceh-37 (Homeobox domain-containing protein;Homeobox protein ceh-37): WBPaper00046864
- hcp-3 (Histone H3-like centromeric protein hcp-3): uncertain, WBPaper00005281
- elt-6 (Transcription factor elt-6): WBPaper00004833

Genes expressed here: WBPaper00040986 (18):
his-72, hsp-3, skr-8, mml-1, hmg-11, sea-1, sdz-28, pes-1, B0310.2, tbx-38, aptf-4, tbx-37, tbx-11, F38C2.7, egl-27, sdz-38, tbx-8, sdc-2
